ventral spinal cord development
Danio rerio, FishEnrichr library Phenotype GeneRIF

Set type: genes linked to the term through PubMed papers that mention both

Genes (13):
- avpr1aa (arginine vasopressin receptor 1Aa)
- avpr1ab (arginine vasopressin receptor 1Ab)
- fzd3a (frizzled class receptor 3a)
- gjd2b (gap junction protein delta 2b)
- klf6a (KLF transcription factor 6a)
- klf7a (KLF transcription factor 7a)
- lhx3 (LIM homeobox 3)
- lhx4 (LIM homeobox 4)
- ptf1a (pancreas associated transcription factor 1a)
- scrib (scribble planar cell polarity protein)
- shha (sonic hedgehog signaling molecule a)
- sulf1 (sulfatase 1)
- vangl2 (VANGL planar cell polarity protein 2)
